# methotrexate transport

Organism: Bos taurus
Source: Gene Ontology annotations
Aspect: biological process
Evidence codes: IEA electronic annotation

The directed movement of methotrexate, 4-amino-10-methylformic acid, into, out of or within a cell, or between cells, by means of some agent such as a transporter or pore. Methotrexate is a folic acid analogue and a potent competitive inhibitor of dihydrofolate reductase.

Genes annotated directly (2):
- SLC19A1 (solute carrier family 19 member 1): involved in, IEA
- SLC46A1 (solute carrier family 46 member 1): involved in, IEA

Identifier: GO:0051958
Parent terms: is a dicarboxylic acid transport; is a nitrogen compound transport
